Organism: Xenopus laevis
Source: Alliance of Genome Resources disease annotations
Evidence codes: IEA electronic annotation

Associated genes (2):
- eda.L (ectodysplasin A L homeolog): implicated via orthology, IEA based on EDA (Hsa)
- eda.S (ectodysplasin A S homeolog): implicated via orthology, IEA based on EDA (Hsa)

Disease: ectodermal dysplasia 1
A hypohidrotic ectodermal dysplasia that has material basis in X-linked recessive mutation in EDA on chromosome Xq13.1.
Identifier: DOID:0111664
Synonyms: anhidrotic ectodermal dysplasia 1; anhydrotic ectodermal dysplasia 1; Christ Siemens Touraine syndrome; CST syndrome; CST syndromes; ECTD1
Parent terms: is a X-linked recessive disease; is a hypohidrotic ectodermal dysplasia
